Organism: Rattus norvegicus
Source: miEAA, GO Annotations indirect mature

microRNAs (15):
rno-miR-124-3p, rno-miR-133a-3p, rno-miR-133a-5p, rno-miR-133b-3p, rno-miR-16-5p, rno-miR-190a-5p, rno-miR-214-3p, rno-miR-26b-5p, rno-miR-30a-5p, rno-miR-30b-5p, rno-miR-30c-1-3p, rno-miR-30c-5p, rno-miR-31a-5p, rno-miR-338-3p, rno-miR-383-5p

microRNA set: positive regulation of cell differentiation (GO:0045597)
